Organism: Homo sapiens
Source: Harmonizome dataset HMDB Metabolites of Enzymes
Set type: metabolite
Association: protein-metabolite associations by manual literature curation
Measurement: association by literature curation

Genes (42):
- ABHD4 (abhydrolase domain containing 4, N-acyl phospholipase B)
- ATP10A (ATPase phospholipid transporting 10A (putative))
- ATP10B (ATPase phospholipid transporting 10B (putative))
- ATP10D (ATPase phospholipid transporting 10D (putative))
- ATP11A (ATPase phospholipid transporting 11A)
- ATP11B (ATPase phospholipid transporting 11B (putative))
- ATP11C (ATPase phospholipid transporting 11C (ATP11C blood group))
- ATP8A1 (ATPase phospholipid transporting 8A1)
- ATP8A2 (ATPase phospholipid transporting 8A2)
- ATP8B1 (ATPase phospholipid transporting 8B1)
- ATP8B2 (ATPase phospholipid transporting 8B2)
- ATP8B3 (ATPase phospholipid transporting 8B3)
- ATP8B4 (ATPase phospholipid transporting 8B4 (putative))
- ATP9A (ATPase phospholipid transporting 9A)
- CEPT1 (choline/ethanolamine phosphotransferase 1)
- NAPEPLD (N-acyl phosphatidylethanolamine phospholipase D)
- PEBP1 (phosphatidylethanolamine binding protein 1)
- PEBP4 (phosphatidylethanolamine binding protein 4)
- PEMT (phosphatidylethanolamine N-methyltransferase)
- PISD (phosphatidylserine decarboxylase)
- PLA2G10 (phospholipase A2 group X)
- PLA2G12B (phospholipase A2 group XIIB)
- PLA2G1B (phospholipase A2 group IB)
- PLA2G2D (phospholipase A2 group IID)
- PLA2G2E (phospholipase A2 group IIE)
- PLA2G2F (phospholipase A2 group IIF)
- PLA2G3 (phospholipase A2 group III)
- PLA2G4A (phospholipase A2 group IVA)
- PLA2G4B (phospholipase A2 group IVB)
- PLA2G5 (phospholipase A2 group V)
- PLA2G6 (phospholipase A2 group VI)
- PLD1 (phospholipase D1)
- PLD2 (phospholipase D2)
- PLD3 (phospholipase D family member 3)
- PLD4 (phospholipase D family member 4)
- PLSCR1 (phospholipid scramblase 1)
- PLSCR2 (phospholipid scramblase 2)
- PLSCR3 (phospholipid scramblase 3)
- PLSCR4 (phospholipid scramblase 4)
- PLSCR5 (phospholipid scramblase family member 5)
- PLTP (phospholipid transfer protein)
- SELENOI (selenoprotein I)

Gene set: PE(14:0/P-16:0)
Link: http://www.hmdb.ca/metabolites/HMDB08850
